negative regulation of DNA-binding transcription factor activity (GO:0043433)
Drosophila melanogaster, FlyEnrichr library GO Biological Process GeneRIF

Set type: genes linked to the term through PubMed papers that mention both

Genes (32):
- CkIIalpha (casein kinase IIalpha)
- Antp (Antennapedia)
- ush (u-shaped)
- Myc (Myc)
- Su(H) (Suppressor of Hairless)
- sd (scalloped)
- ey (eyeless)
- zld (zelda)
- EcR (Ecdysone receptor)
- Mad (Mothers against dpp)
- smo (smoothened)
- Act88F (Actin 88F)
- pzg (putzig)
- E2f1 (E2F transcription factor 1)
- yki (yorkie)
- CkIIbeta (Casein kinase II beta subunit)
- ci (cubitus interruptus)
- E(z) (Enhancer of zeste)
- BEAF-32 (Boundary element-associated factor of 32kD)
- Socs36E (Suppressor of cytokine signaling at 36E)
- hh (hedgehog)
- zen (zerknullt)
- alphaTub84B (alpha-Tubulin at 84B)
- brk (brinker)
- Rel (Relish)
- Iswi (Imitation SWI)
- klu (klumpfuss)
- srp (serpent)
- lz (lozenge)
- puff (puff)
- apt (apontic)
- Cf2 (Chorion factor 2)
